Organism: Macaca mulatta
Source: Gene Ontology annotations
Aspect: biological process
Evidence codes: IEA electronic annotation

Genes annotated directly (1):
- TFAP2C (transcription factor AP-2 gamma): involved in, IEA

GO term: morula formation
The initial formation of a spherical embryonic mass of blastomeres formed before the blastula and resulting from cleavage of the fertilized ovum.
Identifier: GO:0140001
Parent terms: is a anatomical structure formation involved in morphogenesis
